Organism: Homo sapiens
Source: Human Phenotype Ontology gene annotations

Genes with this phenotype in their diseases (1):
- SEC23A (SEC23 homolog A, COPII component): craniolenticulosutural dysplasia (OMIM:607812)

Phenotype: Forehead hyperpigmentation
Identifier: HP:0005336
Synonyms: Darkening of the forehead
Parent terms: is a Abnormal forehead morphology; is a Irregular hyperpigmentation
